LANCL3 (Homo sapiens): relations recorded in MSigDB transcription factor motif sets

LANCL3 has its expression controlled by EGR4; ELK1; ETS1; ETS2; GABPA; GABPB2; HNF1A; LEF1; MAZ; SP1; SPI1; TCF3.